# all-trans-retinol dehydrogenase (NADP+) activity

Organism: Homo sapiens
Source: Gene Ontology annotations
Aspect: molecular function
Evidence codes: EXP inferred from experiment; IBA biological aspect of ancestor; IDA direct assay; IEA electronic annotation; ISS sequence or structural similarity; TAS traceable author statement

Catalysis of the reaction: all-trans-retinol + NADP+ = all-trans-retinal + NADPH + H+.

Genes annotated directly (13):
- AKR1B1 (aldo-keto reductase family 1 member B): enables, EXP PMID:12732097; EXP PMID:21329680; IEA
- AKR1B10 (aldo-keto reductase family 1 member B10): enables, IDA PMID:12732097; EXP PMID:18087047; IEA
- AKR1B15 (aldo-keto reductase family 1 member B15): enables, EXP PMID:26222439; IEA
- AKR1C3 (aldo-keto reductase family 1 member C3): enables, TAS
- DHRS3 (dehydrogenase/reductase 3): enables, EXP PMID:9705317; TAS; IEA
- DHRS4 (dehydrogenase/reductase 4): enables, TAS
- DHRS7 (dehydrogenase/reductase 7): enables, IDA PMID:26466768; IEA
- RDH10 (retinol dehydrogenase 10): enables, TAS; IEA
- RDH11 (retinol dehydrogenase 11): enables, EXP PMID:12036956; IDA PMID:12226107; IDA PMID:12807874; EXP PMID:29410696; 2 more
- RDH12 (retinol dehydrogenase 12): enables, IDA PMID:12226107; EXP PMID:15865448; TAS; IEA
- RDH13 (retinol dehydrogenase 13): enables, IDA PMID:18039331; TAS; IEA; IBA
- RDH14 (retinol dehydrogenase 14): enables, IDA PMID:12435598; TAS; IEA
- RDH8 (retinol dehydrogenase 8): enables, IEA; ISS

Identifier: GO:0052650
Synonyms: NADP-retinol dehydrogenase activity
Parent terms: is a alcohol dehydrogenase (NADP+) activity
